# cataract 44

Organism: Xenopus tropicalis
Source: Alliance of Genome Resources disease annotations
Evidence codes: IEA electronic annotation

A cataract that has material basis in homozygous mutation in the LSS gene on chromosome 21q22.

Associated genes (1):
- lss (lanosterol synthase (2,3-oxidosqualene-lanosterol cyclase)): implicated via orthology, IEA based on LSS (Hsa)

Identifier: DOID:0110267
Synonyms: congenital cataract-44; CTRCT44; total early-onset cataract
Parent terms: is a autosomal recessive disease; is a cataract
